# sympathetic neuron projection extension

Organism: Sus scrofa
Source: Gene Ontology annotations
Aspect: biological process
Evidence codes: IEA electronic annotation

Long distance growth of a single sympathetic neuron projection involved in cellular development. A neuron projection is a prolongation or process extending from a nerve cell, e.g. an axon or dendrite.

Genes annotated directly (3):
- NRP1 (neuropilin 1): involved in, IEA
- NRP2 (neuropilin 2): involved in, IEA
- SEMA3F (semaphorin 3F): involved in, IEA

Identifier: GO:0097490
Synonyms: sympathetic neuron process extension; sympathetic neuron protrusion extension; sympathetic neuronal cell projection extension
Parent terms: is a neuron projection extension
